# Mitochondrial complex v - central stalk (MCV-CS)

Organism: Drosophila melanogaster
Source: FlyBase gene groups

Members (4):
ATPsyndelta, ATPsyngamma, ATPsynepsilonL, sun

Identifier: FBgg0001686
Parent terms: subgroup of Mitochondrial complex v - f1 subunits (MCV-F1)
